# hereditary spastic paraplegia 63

Organism: Caenorhabditis elegans
Source: Alliance of Genome Resources disease annotations
Evidence codes: IEA electronic annotation

A hereditary spastic paraplegia that has material basis in mutation in the AMPD2 gene on chromosome 1p13.

Associated genes (1):
- ampd-1 (AMP deaminase): implicated via orthology, IEA based on AMPD2 (Hsa)

Identifier: DOID:0110814
Synonyms: autosomal recessive spastic paraplegia 63; spastic paraplegia 63; SPG63
Parent terms: is a autosomal recessive disease; is a hereditary spastic paraplegia
